# HP_APNEA

Organism: Homo sapiens
Source: MSigDB 2026.2.Hs, Human Phenotype Ontology

Apnea. Lack of breathing with no movement of the respiratory muscles and no exchange of air in the lungs. This term refers to a disposition to have recurrent episodes of apnea rather than to a single event. [https://orcid.org/0000-0002-0736-9199]

Members (258):
SYT1, CPT2, TMEM67, PRNP, PHOX2B, PCCB, RNU4-2, NR4A2, JKAMP, GCSH, TMEM138, TCIRG1, MT-ND1, NSD1, GNAI3, GRIK2, SEPSECS, CHRNE, FGF8, PTCH1, TMEM237, ADAM22, GLUL, PIGA, KATNIP,
FGFR3, BTD, STIL, ABCA3, PRRT2, CAMK2B, MINPP1, MT-ND4, STAG2, SATB2, NFU1, CISD2, OPA1, NDN, TMEM107, NFIX, MRPL39, SHH, HDAC9, TMEM231, ASXL1, CRLS1, ARL3, DST, NACC1,
MYL1, GPHN, MED16, TSEN34, ATP5F1A, LIAS, ALPL, NDUFS1, CRIPTO, OFD1, TMEM218, SLC25A12, HDAC4, FAM149B1, SCN5A, SGSM3, NDUFA11, TCTN3, UGGT1, CHAT, AP3D1, FBXO22, NDUFS8, PCK1, NAA10,
PURA, KIAA0753, CTSD, MCCC1, SLC6A9, KIF7, TBR1, DPAGT1, NEB, D2HGDH, CEP104, HYLS1, SIX3, MOGS, BUB1, MKS1, GBA1, PDE6D, FBP1, MT-TL1, CEP41, KCNQ3, SUCLG1, RHOBTB2, STAT2,
RARS2, GRIN1, SUFU, SMC1A, FGFR1, ECHS1, PI4KA, PRKAG2, AHI1, CAPNS1, TTC19, GAS1, BUB1B, SOX9, MYO1H, COQ4, ZIC2, FBN1, OCA2, OSTM1, SFTPB, HSPD1, DHRSX, TRIP13, SCN4A,
KAT6B, TGIF1, CRYAB, FDXR, DDC, TSEN54, ZC4H2, NDUFS2, MECP2, ZNF423, TOGARAM1, KCNJ11, NPHP1, PEX13, FARS2, CDKL5, NDUFV1, CC2D2A, EPG5, PEX5, PTF1A, PEX1, IFT74, SCN8A, BCHE,
TCTN2, SLC25A20, SNRPN, RBM10, MYO9A, IBA57, ARMC9, DISP1, SKI, NEK1, NDUFS4, PLCB4, NDUFA2, GNB2, SLC39A8, TECPR2, DLL1, BUB3, LBX1, MT-ATP6, CEP120, WSB2, SLC1A3, MT-ND5, PLCH1,
KIAA0586, SCO1, SPOUT1, CACNA1A, MT-TK, PSAT1, RNF125, TOE1, MT-TW, SNX10, SLC18A3, PSAP, PLA2G6, MTHFR, TNFSF11, ACADSB, GLI2, TSPYL1, EEFSEC, NUP214, NTNG1, CDON, FGF13, PLPBP, BRAT1,
ARSL, ATP1A3, GLRA1, SLC6A5, PIBF1, DAGLA, PCCA, LIFR, ADGRG1, MSL2, RBMX, NDUFAF2, CEP57, MT-ND2, ACY1, AMER1, FOXH1, HACD1, PLAA, GABBR2, B9D1, CLCN7, SLC5A7, PDHA1, RPGRIP1L,
CPLANE1, B9D2, GABRA1, NODAL, HSPG2, KCNQ2, SCN2A, CSPP1, TSEN15, MT-ND3, PAN2, BICD2, ARL13B, SRPX2, ATP1A2, INPP5E, CBY1, TMEM216, MAGEL2, TOPORS, CEP290, HMGCL, TSEN2, SPINK5, MT-TV,
SLC2A1, NDUFA6, WFS1, KIF5A, MT-TL2, TCTN1, HTRA2, MT-ND6

Exact source: HP:0002104
